Organism: Mus musculus
Source: TFLink, small-scale evidence

Targets (10):
- Ctsk (cathepsin K): chromatin immunoprecipitation assay, inferred by curator [GTRD, TRRUST]; PMID 17897792, 29087512, 27924024
- Il4 (interleukin 4): inferred by curator [TRRUST]; PMID 21799768, 29087512
- Ccnd1 (cyclin D1): chromatin immunoprecipitation assay, inferred by curator [GTRD, TRRUST]; PMID 10790372, 29087512, 27924024
- Il31 (interleukin 31): chromatin immunoprecipitation assay, inferred by curator [GTRD, TRRUST]; PMID 25595785, 29087512, 27924024
- Plau (plasminogen activator, urokinase): chromatin immunoprecipitation assay, inferred by curator [GTRD, TRRUST]; PMID 15558021, 29087512, 27924024
- Mmp2 (matrix metallopeptidase 2): inferred by curator [TRRUST]; PMID 29087512, 16258061
- Serpine1 (serine (or cysteine) peptidase inhibitor, clade E, member 1): inferred by curator [TRRUST]; PMID 9125213, 29087512
- Il12b (interleukin 12b): chromatin immunoprecipitation assay, inferred by curator [GTRD, TRED]; PMID 27924024, 17202159
- Foxp3 (forkhead box P3): inferred by curator [TRRUST]; PMID 21371435, 29087512
- Myl9 (myosin, light polypeptide 9, regulatory): inferred by curator [TRRUST]; PMID 20551518, 29087512

Transcription factor: Junb (jun B proto-oncogene, AP-1 transcription factor subunit)
